microRNA set: progesterone biosynthetic process (GO:0006701)
Species: Mus musculus
Database: miEAA, GO Annotations indirect mature

microRNAs (1):
- mmu-miR-17-5p
